# raps-insc complex

Organism: Rattus norvegicus
Source: Gene Ontology annotations
Aspect: cellular component
Evidence codes: IEA electronic annotation; ISO sequence orthology

Protein complex required for the asymmetric division of neuroblasts in Drosophila. Coordinates asymmetric localization of cell fate determinants with orientation of the mitotic spindle resulting in different daughter cells upon division. Localizes at the apical cortex of the neuroblast: Raps maintains, but does not initiate, Insc apically, while Insc segregates Raps asymmetrically. Complex appears to be conserved in mammals (composed of INSC and GPSM1 or GPSM2).

Genes annotated directly (2):
- Gpsm2 (G-protein signaling modulator 2): part of, ISO
- Insc (INSC, spindle orientation adaptor protein): part of, IEA; ISO

Identifier: GO:1990499
Synonyms: partner of inscuteable-inscuteable complex; Rapsynoid-Inscuteable complex
Parent terms: is a protein-containing complex; part of apical cortex
